Phenotype: abnormal direction of embryo turning
Species: Mus musculus
Database: Mouse Genome Informatics, Mammalian Phenotype annotations of single-gene genotypes
Description: axial rotation of the embryo in a direction other than the normal anticlockwise direction when viewed towards the caudal pole during the late primitive streak/early somite stage; clockwise rotation is frequently associated with heart and visceral defects
Identifier: MP:0004190
Parent terms: is a abnormal embryo turning

Genes whose perturbation gives this phenotype (12):
- Cfc1 (cryptic, EGF-CFC family member 1): Cfc1<tm1Mms>/Cfc1<tm1Mms> PMID:10521397
- Disp1 (dispatched RND transporter family member 1): Disp1<icb>/Disp1<icb> PMID:12372258
- Dll1 (delta like canonical Notch ligand 1): Dll1<tm1Gos>/Dll1<tm1Gos> PMID:12441287
- Ift57 (intraflagellar transport 57): Ift57<tm1Dwni>/Ift57<tm1Dwni> PMID:17027958; Ift57<tm2Dwni>/Ift57<tm2Dwni> PMID:17027958
- Invs (inversin): Invs<inv>/Invs<inv> PMID:8480178
- Megf8 (multiple EGF-like-domains 8): Megf8<hlb611>/Megf8<hlb611> PMID:19218456; Megf8<tm1.1Ddg>/Megf8<tm1.1Ddg> PMID:24052814; Megf8<Gt(G037A09)Wrst>/Megf8<Gt(G037A09)Wrst> PMID:24052814
- Pkd1l1 (polycystic kidney disease 1 like 1): Pkd1l1<rks>/Pkd1l1<rks> PMID:21307093
- Pkd2 (polycystin 2, transient receptor potential cation channel): Pkd2<tm1Dwo>/Pkd2<tm1Dwo> PMID:12062060; Pkd2<lrm4>/Pkd2<lrm4> PMID:21307093
- Rfx3 (regulatory factor X, 3 (influences HLA class II expression)): Rfx3<tm1.1Wrth>/Rfx3<tm1.1Wrth> PMID:15121860; Rfx3<tm2.1Wrth>/Rfx3<tm2.1Wrth> PMID:15121860
- Smo (smoothened, frizzled class receptor): Smo<bnb>/Smo<bnb> PMID:9636176
- Tbx6 (T-box 6): Tbx6<tm1Pa>/Tbx6<tm2Pa> PMID:18575602
- Wdr35 (WD repeat domain 35): Wdr35<yeti>/Wdr35<yeti> PMID:21473986
